Organism: Homo sapiens
Source: miEAA, NPInter mature

microRNAs (7):
- hsa-miR-130a-3p
- hsa-miR-130b-3p
- hsa-miR-301a-3p
- hsa-miR-301b-3p
- hsa-miR-3666
- hsa-miR-4295
- hsa-miR-454-3p

microRNA set: SBSPON
